microRNA set: TBC1D8B
Species: Homo sapiens
Database: miEAA, miRTarBase mature

microRNAs (7):
- hsa-miR-203b-3p
- hsa-miR-7158-3p
- hsa-miR-526b-5p
- hsa-miR-4635
- hsa-miR-155-5p
- hsa-miR-30e-5p
- hsa-miR-335-5p
